respiratory burst
Xenopus laevis, Gene Ontology annotations

A phase of elevated metabolic activity, during which oxygen consumption increases; this leads to the production, by an NADH dependent system, of hydrogen peroxide (H2O2), superoxide anions and hydroxyl radicals.

Identifier: GO:0045730
Synonyms: metabolic burst; oxidative burst
Parent terms: is a metabolic process
Child terms with annotated genes: respiratory burst involved in defense response (1)
Aspect: biological process
Evidence codes: IEA electronic annotation

Genes annotated directly (3):
- ncf2.L (neutrophil cytosolic factor 2 L homeolog): acts upstream of or within, IEA
- ncf4.L (neutrophil cytosolic factor 4 L homeolog): acts upstream of or within, IEA
- ncf4.S (neutrophil cytosolic factor 4 S homeolog): acts upstream of or within, IEA

Further genes annotated to more specific terms (1):
- cybc1.L (cytochrome b-245 chaperone 1 L homeolog)
